EBP (EBP cholestenol delta-isomerase)
Homo sapiens, GTRD 20.06

Method: at least one ChIP-seq meta-cluster of the factor in the promoter, -1000 to +100 bp from the transcription start site

Bound genes (2859):
ESCO1, LOC124901508, IFT38, C21orf58, TPM4, HHEX, ODC1, SNRPB2, PHLDB1, PSMB4, CTDSP1, RNVU1-3, PNN, PRDM1, ITGB2, TET1, DYNC2H1, TMEM167B, UBAC2, RCAN1, ENSG00000249673, CIPC, RAB44, SLC60A1, MRPL17,
UBXN7, RPS27, IDE, LOC105372165, ATG7, AC078846.1, AC128709.3, ENSG00000279344, RN7SL546P, TNFAIP6, ZNF584, BOD1L1, AL158832.1, AARS1, LOXHD1, ZNF221, SAXO5, RRM2B, DUSP5, PI4K2A, SEC62, CARD19, SET, CTSC, CRACR2B,
ENO1, AP001496.1, GRAMD1A, ALG1, ZFC3H1, ERI1, ENSG00000271949, LOC101928389, KIAA0930, TSFM, ENSG00000254687, SLC2A4RG, TBPL1, HGD, CHMP1B, TAP2, F5, ENSG00000279719, LOC105379224, LINC00347, XPOT, GGACT, GCHFR, ENSG00000228327, PHACTR1,
CARM1, RNVU1-21, MIDN, HCG20, GTSF1, TREM1, TM2D2, SLAMF7, ZEB2, LARS2, CSNK1G2, STX1A, FBXL13, BAZ2A, ACP1, SNRPE, EIF1, CCND1, CARS1, ENSG00000277427, HIVEP2, NELFB, LRRC8C-DT, OGT, ENSG00000281311,
SPTBN4, DDX60L, ENSG00000225142, LOC101929270, HINT2, AC116025.2, ZBTB11, RAB11FIP1, SEPHS1, DBI, AC084398.2, NAA15, SCIN, STARD7, ENSG00000230658, LZTFL1, PREPL, ENSG00000273272, KAT7, AGTRAP, ENSG00000267174, LOC124900193, ST3GAL1, SMAD6, RNF141,
GATC, ISG20, CCL5, BPHL, RHEB, ENSG00000235734, MS4A4E, CFAP298-TCP10L, CNIH3, CATSPERQ, STMP1, NDST2, ATP5MC3, IFNAR1, ENSG00000214106, ENSG00000280649, TPGS1, ALDH1A2, HERPUD2-AS1, ENSG00000227706, PCK2, CCDC18, CAMK2G, NRXN2, NUP58,
IL40, AC021016.3, HEATR5B, TCTN1, HMMR, AC119403.1, ZC3H12A, AC007879.3, SLC1A5, ZNF25, ENSG00000255139, AHI1, GTF3C5, EIF2AK3-DT, N4BP2L2, MALT1-AS1, RAB37, INCENP, ENSG00000241721, BLOC1S1, ENSG00000279430, AL627171.1, BCKDHA, ALOX5AP, AK6,
PNPLA6, SF3B4, ELF2, ENSG00000249216, TIMM50, AC110058.1, GRAMD1C, RNF212, SFXN5, ENSG00000237298, TNIK, ARSG, LINC00680, HMGN2, FGFR2, ZNF575, STIM1, RFX2, SLC25A51, NIBAN1, ENSG00000280671, CLASP2, RMDN3, TXN2, DCUN1D3,
ANKMY2, C1orf21-DT, HDAC5, CHI3L2, IRAG2, ZBTB44-DT, ENSG00000234928, MPZ, TRAM2, GART, KDM5A, COL6A5, MIR759, PRRG2, COTL1, ATG16L2, ENSG00000262728, CDK12, LONRF1, ODAD4, ENSG00000244301, ALG5, PITPNC1, LRRC23, NFASC,
AC004803.1, TRIR, ACAP3, SMIM5, LINC02724, ENSG00000279695, TK2, RNVU1-31, ENSG00000225642, RNF114, CDC40, ENSG00000272645, TTC7B, DNAJB1, STK40, SLC25A3, PDPK1, CERS2, COMMD9, ENSG00000197943, SKIC2, ENSG00000268758, SH2B1, PPP2R5A, COPS7A,
SLC25A33, DUSP23, CACNA1D, CLTC, LINC02288, GOLGA3, RNF185, DTWD1, LINC01126, ANKRD24, IARS1, MTMR4, TTYH2, EPB41, NQO2-AS1, PLCL1, TRAFD1, MRPL3, PNKD, ENSG00000268061, GOT1-DT, MARS1, AL157400.5, LDLRAD3, SLTM,
MRC2, FRA10AC1, CIRBP, PRDX5, AP001363.2, CHD1, GBP3, DENND10, DRC3, ATAD5, ZSCAN9, GATM, BCL2A1, TIGD2, EBPL, AATF, HSPA1B, THAP9, IER2, CARS2, PDAP1, NMRAL1, TMEM222, VPS29, LINC02218,
HIPK1-AS1, SRRM2, MGAT4B, SLPI, RNU6-939P, EVPLL, TRAF3IP3, LOC124904642, AC084871.1, RNU6-193P, ENSG00000196205, SPP1, SERGEF, COL1A1, PRMT5, NR3C1, ETV6, GNAI2, GPR108, TARBP2, MIR3928, KPTN, CUEDC1, Z93930.3, PDE4B,
BCAR3, GARNL3, SDHAF3, HIPK3, TAX1BP1, IRGQ, PRORSD1P, U2SURP, SH3BP2, DNAJC3-DT, MIR425, ENSG00000144785, ENSG00000268997, Y_RNA, TNFSF14, SPAG9, FBXO32, LRP4, FLOT1, PCNT, NAB2, RIN3, PLCD1, PTK2B, TFRC,
ENSG00000256843, HSD17B11, ENSG00000230185, PRKCH, CCT7, ARIH2, ENSG00000198948, GYG1, ENSG00000236352, MMP19, JMJD7, EIF4H, MSL1, ZNF8, CERS6, ACYP2, SCAT8, HERPUD2, SNORD118, ENSG00000272916, RAB7A, AC099541.1, UBFD1, AGK-DT, TIMM13,
PCCB, SLC39A13, MAP3K12, APOC2, AURKA, PCLAF, AP1G2, EPM2AIP1, AC125494.1, CNTRL, NOL8, CORO7, MIR4799, LYRM1, ENSG00000231160, PTX3, MALT1, AL359979.1, TPCN1, NUP50, ILKAP, SPACA6, ENSG00000242337, GLG1, ENSG00000206828,
ZNRF3, SLC9B1, TRAF3IP2-AS1, NT5C, LOC100131041, LMO4, CREBBP, PRKAB1, WDR31, TCF7L2, NUCB2, LDLR, ARHGEF19, ENSG00000239944, CAPRIN1, ENSG00000259164, DUT, LRTM1, CCT5, PARVG, ZNF789, LINC02987, ENSG00000223725, RABGEF1, CDKL3,
RARS1, RPL13A, SLC16A3, HERPUD1, GORASP2, RBPJ, LRMDA, SINHCAF, UCHL5, ENSG00000237797, PGK1, C3orf86P, DUSP16, CFLAR, COX7A2, VNN3P, POLE4, LTBP1, POLG, AC127002.2, MRPS24, CAMP, GNPTG, LINC00861, FAM76A,
MYH9, AURKB, ZNF766, NAGK, PRADC1, ADRM1, PYCR2, GMCL1, MAF1, GREB1, PRMT3, SETD3, PCGF1, TAL1, RDH5, SESN2, TLK1, ENSG00000223847, ACBD4, RSL24D1, CYB5B, LINC02683, SNHG29, SNORD2, CFD,
USP2-AS1, TCF3, STXBP5-AS1, TXLNA, SPEF2, PPAN-P2RY11, ARL15, ENSG00000272562, H2BC11, SYNGR1, CCDC47, ENSG00000240338, WDR73, AC133550.3, MTF2, COX8A, PSMD4, SMARCAD1-DT, TTLL9, ASB1, NSMAF, EPS8, CASS4, MIR7850, PIP4P2,
ENSG00000278752, ERVFRD-1, EMB, ATXN1, HK1, ZNF34, ENSG00000266955, CLIP1, TFEC, COQ7-DT, RRBP1, ENSG00000198923, FAH, ANP32B, AC127459.1, C8orf33, STAU1, COX7A2L, PLEKHJ1, SFTPD, SEPTIN7, XRN1, NADK2, MTBP, SNX3,
MNT, CERS5, TRMT10B, CD83, RPTOR, RNU6-315P, AL031432.3, CDK6, RNU6-313P, SPTBN5, TMEM154, PCIF1, ENSG00000272865, LOC105370777, PRMT1, AC008763.1, PLCXD1, HECW2, TRAPPC11, FCRL1, SLC11A2, HADHA, USP3, LETMD1, YY1AP1,
STK35, CYFIP2, CIMIP5, PSTPIP1, PSMA3-AS1, MCRIP1, LINC02615, ARAP2-AS1, DCAF11, CBX4, PLEC, AP001267.4, RSU1, SBNO2, UBTF, SIGMAR1, LOC729532, ENSG00000228404, GBP5, Z82244.2, MSL2, RAC2, AC079322.1, BRI3, ADAP2,
DCUN1D5, AP006259.1, PYCR1, AC008115.1, SQOR, NOCT, ENSG00000245750, TSPAN4, ZNF778-DT, AC016738.1, ALPK1, COPS7B, B3GALNT2, FCGR2A, RNU2-63P, RPL23AP7, ACTB, SNTB1, VPS9D1, DMTF1-AS1, HCAR3, TBILA, EARS2, CSGALNACT1, LINC01826,
ENSG00000250929, MRPS33, ARRDC3, CCDC137, ITGAL, MX2, OSCAR, TNFAIP3, SPC25, ENSG00000179038, ENSG00000280194, BBS10, TBC1D19, PRRC2B, ENSG00000253981, RNMT, PIK3C3, DHRS4L2, AC015802.5, PSMD14, CELF1, POLD4, UNC50, AC009950.1, ENSG00000260000,
NUDT9, ACTA2, RAD50, WHR1, PDP2, ASNS, CLYBL, DOK3, ABI1, MTMR7, MACO1, PTK2, BBOX1, CDKL4, SLC25A19, CSAD, KPNA1, RFK, IL10RA, MTA2, CBLB, AC078962.3, ENSG00000283669, ENSG00000279591, ZBTB7A,
PHF12, PDE7B-AS1, AC123912.2, AL138762.1, TSPAN31, ENSG00000279320, KLHL26, AC016027.1, NDUFS7, AC027682.4, GPN1, PRDX4, IQCK, ENSG00000217801, RFFL, AC138393.3, AC104695.4, RNA5SP196, ENSG00000273444, LINC02404, AC091271.1, BDP1, SUCLG1, CDCA5, AC068205.2,
TBL1X, NSMCE2, MALAT1, ENSG00000272400, PCBP1-AS1, ELK4, G2E3, DNAJC11, ENSG00000280304, ARIH1, RPN2, PRKAB1-AS1, CFAP298, LCMT1, ITPR2, ABRACL, RELCH, RDH11, GGCT, MS4A3, SPAG1, ARID3A, RGL4, TNRC6B, TMEM69,
DNAAF1, SEC1P, LILRA1, CSF2RA, ENSG00000281162, NIFK, ZRANB2-DT, BCL2, ENSG00000235790, RNVU1-2, MRPS30, USB1, TMCO6, NRF1, CTTNBP2, RAB8A, PILRA, CELA2B, ENSG00000257379, CLASP1, UNC13D, TMEM134, MIR5091, ENSG00000233529, ENSG00000126861,
PYHIN1, POLI, EPB41L3, CCR2, TNFSF10, ENSG00000280221, PIM1, CYP11A1, ECE2, CHAC1, PPP4R3A, ENSG00000004866, NISCH, PYM1, TBP, MTFR1L, ENSG00000245322, RAD21, ADGRG3, AP002892.2, LINC01844, GGA3, AL020996.1, ENSG00000156273, NADK,
ENSG00000255835, RPS6KA1, ENSG00000283352, TKT, ZMIZ1-AS1, BSG, ITGB3BP, ZC3H8, VMP1, ENSG00000250264, ENSG00000260861, CASP8, CEBPB-AS1, UBE2F, AMACR, FAM227B, YBX3, M1AP, RO60, SMIM13, AC096920.1, ENSG00000232909, RXRA, TMEM33, ZNF614,
NSFL1C, SPRY4, SNORA21, KRR1, KDSR, ENSG00000145391, RNA5SP390, ENSG00000268858, FAM184A, LOC105375070, UBE2B, CANX, ISL2, ZCCHC9, MFSD12, PRTN3, ENSG00000273345, ERLIN2, LMNB1-DT, CIAPIN1, ADCY4, ZSCAN23, AP001107.5, PNPLA2, MIR4706,
RNVU1-4, KIF18B, ENSG00000181227, PRCP, SH3YL1, NABP2, MRPL38, PRR12, ENSG00000276784, NFAT5, FBXO15, RASGRP2, TPCN2, ENSG00000259319, IKZF1, ARHGAP11A, ENSG00000255730, MAEL, KBTBD8, MIR3188, DCUN1D2, RNU7-1, ENSG00000217862, CCDC88A, GPBP1L1,
SLC25A15, ABLIM2, GPR132, H2BC15, AP1B1, PDE7B, MAPKAPK5, ARHGAP15, SPAG17, BZW2, BRD4, DYSF, PLXDC1, ENSG00000278952, SIRT6, SULT6B1, ENSG00000240216, SHC4, MLEC, TRIM39, MED28, GABARAPL1, ENSG00000229228, LINC02159, ENSG00000233264,
ENSG00000214900, VLDLR, CHILL1, SLC36A1, SLC8A1, NHEJ1, OAZ1, PEX16, ALG8, PHRF1, SUPT7L, TRAJ6, VWC2L, ALAS1, KLHDC9, CENPL, SLF2, OS9, PHGDH, TRIM8, EIF4A2, ADCY7, LRRC37A3, H1-10, LIN7B,
GTF3C3, DZANK1, YIPF2, GPM6B, SLC2A14, HNRNPF, DHCR24, LOC101927018, RASSF8-AS1, SNRNP27, ARL2, NDUFC1, PFKM, ENSG00000237637, ENSG00000253698, RNU5E-6P, IL1RN, KLRC1, FBXO22, LOC105370489, GHITM, LOC105377203, NLE1, IL23A, CDK6-AS1,
JPX, AL450468.1, ENSG00000251148, CCNL2, EZH2, ANKRD22, ENSG00000254979, VAV3, SLC24A2, ASH1L, SGTA, ZMAT1, CNDP2, AC074286.1, ENSG00000232486, MTO1, ATP6V1B2, LCMT1-AS1, FOCAD, MYL6, DYNC1LI2, TM2D1, DDX27, NOG, RALGDS,
WEE2-AS1, EHBP1, ENSG00000257878, RAD17, RAD23B, LINC01134, SIRPB1, TWSG1-DT, SPATA31G1, CYP19A1, ZNHIT2, STIM2, ZNF583, HVCN1, DDX10, ANKLE1, GBA1, GPR180, ENSG00000246263, MCOLN1, ZNF767P, TTC39C, MINDY1, HADHB, GALNT1,
ZNF518A, C18orf32, GZF1, PPARGC1A, ENSG00000251317, AC016831.1, ENSG00000261202, PANK1, PLOD2, MIR9-3HG, NIPAL2, SYK, PPIG, MMP11, RPS19BP1, FSCN3, AP5M1, ADAM9, GYPC, SCFD1, WASL, ENSG00000278050, GPR85, PIK3CD-AS1, ING5,
THUMPD3-AS1, NEPRO-AS1, ARID4A, SETD2, NFE2, LAX1, SENP1, TNPO1, TRIB3, PITPNM1, HSPBAP1, INAVA, WASF1, TXNRD2, TBC1D23, ITPKB-IT1, LCLAT1, VBP1, MYO1F, TRPM7, OFD1, MRPL55, AC118553.1, CCNL1, FAM13A,
RABGGTB, ENSG00000278999, ASB6, AAR2, PRCC, PUS10, MTHFD1L, ENSG00000233825, GAS7, ELF1, HTR7, NFE4, C5AR2, GPAT3, PHLDB3, FLAD1, AGER, TSC22D4, ENSG00000239445, HSPA9, DPYS, CEBPG, S100A2, GCC1, CXCL8,
UTRN, AC015911.2, MAPK9-DT, RNA5SP442, ENSG00000176659, AC007881.2, CNPY2, LARS1, MIR638, DTNA, CDC42SE1, C2orf42, EPRS1, CHPT1, ANTXR2, ING4, PNPT1, RPL31, TULP2, MIR200CHG, MAP2K6, ENSG00000225779, ITGA7, SEPTIN7P13, SHKBP1,
GALNT14, BUD13-DT, FRG1HP, SMARCA2, MYB, AC011462.2, LIMCH1, ERI2, AC015795.1, ANK2, ENSG00000258590, ENSG00000283189, LINC01671, ENTPD1, ENSG00000226200, AL590787.1, RXFP4, RNF44, RAB3IL1, AGK, RWDD1, QRFPR, SLMAP, USP49, FBN3,
FOXN3, APRT, COPZ1, ENSG00000272524, ACOX2, MIR3178, PRKCE, PIP4P1, PRAM1, SNX14, ATXN1L, TRUB2, AC008735.2, EEF1D, RPL30, MYO18A, CHMP4A, GRB2, LPP-AS2, DNAAF19, AC011611.2, TNFRSF1A, ENSG00000229647, FGFR1, TGIF1,
JOSD1, ENSG00000272273, BCL6, CDC14B, AL358781.1, DELE1, CENPU, SMO, LRBA, HMBS, ENSG00000239210, FKBP10, FANCA, EYS, RPL30P12, HMGN4, UBR1, TRAPPC6A, ENSG00000278144, NMT1, CCL3L3, AC008875.1, ZNF260, LINC01354, CCDC157,
LOC105375903, MAPKAP1, APBB1IP, AC007881.3, OPN3, IKBKE, ENSG00000280104, RPL13, RLIM, SAXO6, FBXO46, AL118558.3, CIC, ZNF780B, SNORA48, AC004053.1, PHIP, CHAF1A, RPLP1, TM7SF3, POLR2D, SCAMP3, NFKBIB, RABL2A, ENSG00000251484,
CAB39, ENSG00000258476, FASLG, ENSG00000230820, ARMC5, KLF11, S100PBP, DGKZ, IL33R, EIF4G2, ARL11, DCAKD, TNPO2, RHBDF1, POLM, SLC17A5, PAXBP1, MID1IP1, RNA5SP283, N4BP2, DDIAS, BUD31, CHST11, S100A9, SEPTIN2,
ELOVL6, SGSH, ENSG00000111850, ZNF8-ERVK3-1, CIB1, ENSG00000256826, RAPGEF1, HAUS6, MIR3154, MYEOV, VAT1, SETD5, SMARCAD1, ENSG00000230595, SLC2A5, AL117332.1, ICMT, LINC02739, APBA3, CCNK, PARD6B, P2RY8, ZNF444, MBP, CTTN,
SLC8B1, IFIT2, PELATON, SMIM14, TRAM2-AS1, LINC02028, PARD6A, CEACAM7, ZFPL1, BUD13, ATR, UBP1, TPD52L2, LINC03133, AP3M1, LRRC77P, AL109614.1, LOC102724877, NRXN1, ZFHX2, TMPRSS15, ADAM28, SPI1, AP003354.2, WDR48,
MIR5696, SYT11, ARHGAP27, CISD1, CYB561D1, SLC22A4, SRSF3, SYT7, ETFDH, ILF2, RNU5D-1, TBL1XR1, ARHGDIA, HPS4, LMNB1, STXBP2, SATB2, TTC1, H3-3A, NUFIP2, USP2, SH2B3, IL1RAP, NDUFAF6, ADRB1,
RAB20, MIR5087, TRIM2, LUCAT1, IDH1, MYNN, WT1, MACROD1, NDUFA12, NOXO1, C12orf57, PPM1L, ADAR, CHMP2A, RWDD4, IDH1-AS1, FERMT3, TRMT10BP1, RNF43, SHARPIN, LIMK2, ENSG00000228589, ADPRS, OSBPL8, SNX11,
FZD7, UBR4, CEP350, OGFOD2, SLC38A1, ZNF549, CAPG, RASSF2, VPS18, MFSD6, ALG13, PEX13, ATP13A3, PNRC1, GTF2F1, ECHDC3, ENSG00000256100, MED23, NUP35, ENSG00000231856, AHCYL2, SEMA4A, SLC9A1, AP4M1, DIXDC1,
FANCB, MIMS1, MTARC1, IFFO1, ZNF396, AC090948.2, ENSG00000236930, TPT1, MYCNOS, BDNF, PTPRG, AP4B1, NCR3LG1, DPY19L3, CD163, CORO1A, C4orf36, ENSG00000223458, RAP1GAP2, ABHD6, RPL37, TBC1D4, FLNB, SRRM2-AS1, CDH1,
LOC730098, ENSG00000233613, LINC00869, C4orf33, KLF5, CSNK2B, DENND6A-DT, H2AC25, D2HGDH, ENSG00000229766, MIF4GD-DT, AVIL, ANKRD42, ENSG00000228242, LIMS1, GFER, GNB4, SLC35D1, PLPP6, SCN8A, ENSG00000283553, AC010132.4, LINC01907, LOC105375924, LOC100289230,
SMPD4, C2orf76, TBC1D25, DNM2, TMEM167B-DT, MPPE1, RNF113A, PES1, ROR1-AS1, MYLK3, GAK, CCNY, FANCL, BTNL12P, CRY2, NELFA, AC091979.2, MRPL1, SDCBP, SCARB1, EBAG9, MIR4519, LINC03033, KLHL24, NEDD8,
DAAM1, ENSG00000255517, ENSG00000238279, RERGL, PLCH1, SMCHD1, P2RY11, DLX4, AC010271.2, ENSG00000196951, NCF2, DGLUCY, CIDECP1, ZNF540, EPHB4, AP3B2, SDAD1, RPL38, TMEM175, AC068189.1, RPL19, ATXN7, CDIPTOSP, SKIC8, ENSG00000256028,
ARHGAP24, NLRP2, ATP5IF1, AC009309.1, RAB11FIP5, ENSG00000261215, RUBCNL, RMI2, EHD1, ENSG00000255234, ENSG00000258311, EHD2, ZWILCH, NEDD8-MDP1, GNAS, IPCEF1, MAZ, CACNA2D4, AGTPBP1, TRIM22, AP2B1, ENSG00000188185, RNU6-382P, WIPF1, POC1A,
SUB1, AC245014.3, IFIT1, ENSG00000259522, PPP1R15A, DDRGK1, TRUB1, HBP1, SH3BP1, RFX2-AS1, SERPINB8, TIPARP, AIM2, MILIP, LDLRAD4, ENSG00000260404, ARFIP1, ENSG00000267385, ODF2, TIMM29, AL645941.1, TUBA4A, CFLAR-AS1, TBC1D16, RASSF1-AS1,
CRPPA-AS1, SLC67A1, LOC100652758, AC079305.1, C11orf42, ENSG00000256206, LUZP1, GEMIN2, FRMD4B, ENSG00000245694, SSBP1, SLC2A3, ENSG00000257135, MICAL3, LSM14A, PRKRIP1, ENSG00000263709, PDK1, BTN2A2, ENSG00000271040, DDX41, NDUFS4, OSGIN2, AKAP8, Metazoa_SRP,
ENSG00000231702, MAN2A2, AL160290.1, ARHGAP11B-DT, METTL14, CEMP1, AXDND1, LINC02453, PRR13, CALR, ZNF706, TARDBP, EEFSEC, C9orf72, SQSTM1, CSTF1, NCOA7, SMIM14-DT, HDGF, CCDC121, MED28-DT, S100A8, ATP6V1G2, AC084346.1, AL135818.1,
HMG20A, R3HDM1, ENSG00000229291, OSM, IGF1R, MIR548H2, ENSG00000172974, AC245100.1, CYRIB, DKC1, HCAR2, IL5RA, KLF13, FDXR, GPALPP1, ENSG00000230530, SRCIN1, RGS19, SCAP, NOSIP, FYB1, BFAR, TRAC, CSPP1, LINC02093,
DAGLB, ATG9A, PPP1R13L, ANKRD54, SMU1, MIR320C1, AC121338.2, ARHGAP4, MAP4, NF1, PCBP2, IFT122, ENSG00000275785, TSR3, MPG, OXNAD1, MCM7, ENSG00000246889, ANTXR1, LOC101927143, AC103987.2, SRBD1, ARID2, FHL1P1, TOPBP1,
DPP3, TMPO-AS1, EXOC7, SRP72P2, PPARD, SURF1, SLC12A8, ENSG00000133961, FAT1, MYO5B, LOC101928053, ENSG00000259269, FGFBP2, TMEM165, AL355303.1, PDE6D, LGALS12, DCTN1, EIF4A1, RHOA, MOCS2-DT, ENSG00000271698, TUG1, DARS2, TRIB1,
SEC22B, AKAP7, CYBRD1, KCNQ5, ENSG00000226942, POLR2I, ENSG00000228261, ENSG00000269243, AP001269.4, ZBTB25, SPRED2, PSMB1, HNRNPU, C6orf136, CCL3, ENSG00000230555, DLGAP1-AS3, LINC03014, COLGALT2, ENSG00000227540, SLA, CSK, SECISBP2, MIR191, TP53,
OPRL1, FADS1, PEX11B, KIAA0232, RNU7-143P, GPR84, ABCD3, OLR1, TBCB, NOL12, LINC03015, CD164, HAL, MGST1, ADAMTS7P4, E2F2, ENSG00000263020, SEC11A, RNF2, RPL23, LAMTOR5-AS1, TOMM5, AGAP2, SLC49A4, IRF2BP1,
AC011498.3, ENSG00000163156, PAIP1, ATP5MC2, HCG27, FFAR3, LINC02608, REPIN1, DDX11L5, TLL2, HMGCL, PMM1, KNL1, IGFLR1, MAPK3, TIMM22, TRAPPC10, TMEM41A, KDM2A, AC073314.1, AC007278.1, ENSG00000237499, C19orf38, P3H4, SNORD43,
INF2, PSMD14-DT, TRAP1, EIF2AK3, CASK, MLH1, ENSG00000236277, AP003119.1, NFATC2IP, APLF, MAFG, MIF4GD, CLIC4, FLJ33534, FAR2, ENSG00000234274, LAMTOR5, NOX5, RPL34-DT, FLT4, FKBP8, ENSG00000265293, CDK19, LARP7, ASB2,
SNHG19, WHAMM, IL10RB, NIFK-AS1, EBP, POGZ, WT1-AS, SUMO2, RMP64, ENSG00000234352, MAPK9, SENCR, CCDC137P1, ENSG00000267265, AC016257.1, AC012358.3, PXK, MRPL46, CBLL1-AS1, PSMA1, MIDEAS, RECQL4, SNAP23, COPS5, LIN37,
DMTF1, FAM167A, ENSG00000279673, ENSG00000259595, NOL11, STRIP1, BPI, EFCAB7, TOMM20, EXT2, TMEM9, MPZL3, AP002478.2, NUFIP1, YARS1, SLC35F3, COX6A1, NCDN, BLCAP, ENSG00000247199, TCEANC, MAPKAPK3, ENSG00000229931, RNU6-563P, ATP11A,
ZNF740, LINC01736, TFEB, NUDCD2, TRAPPC5, SRRM5, ZNF687, IL3RA, MYBPC1, ORC1, ZNF775, RSRP1, OIP5, ABCB9, FRAT1, ATXN2, PLEK, MIR5194, PCNX4, TMEM38B, PAFAH2, CASC3, NKX2-1, RANBP9, RPLP2P4,
H2AZ2-DT, TCTA, UIMC1, REV3L, ARAP1, TRIM14, MIR4757, ATP13A4, ENSG00000273179, RNU6-990P, MARK2, COQ4, EIF2AK4, ARL2-SNX15, PRMT9, ITPRIP, RNU6-925P, ZC2HC1A, RNF182, GALT, SLC38A7, RPRD2, ENSG00000259130, GOLGA5, AL034428.1,
TENM4-AS1, HDLBP, KNOP1, MBD6, CCND2, ABCB7, ENSG00000227589, TSN, DNAJB14, ACSL1, AC010205.1, SPTAN1, RN7SL2, PYGL, CD63, BANK1, ANKRD40, PER1, ZNF576, ENSG00000264920, H4C4, ENSG00000275693, OTUD5, SLC75A1, COMMD1,
MOSPD2, LAP3, ENSG00000248539, NEMP1, GEN1, PEAK1, TMEM182, EPN1, IFNGR1, LOC124906379, ADGRE1, DPH5, MOB3A, GGA1, AFF1, NUTF2, AXIN2, MIB2, SLC2A9-AS1, MIR5583-1, ARHGAP45, ATP5F1A, DACH1, MAP3K8, TRIP4,
ENSG00000270673, PEAK3, AL158801.3, COX18, ZBTB44, SPART-AS1, SSC4D, WDR43, CD55, ZNF230, LTBR, FZR1, AL353622.2, GSTO1, ENGASE, CNOT9, CCDC77, BNC2-AS1, FOSL2, AC137630.3, MIR142HG, FNBP4, AC021242.3, SPRY1, CLN3,
ENSG00000277967, PSMD9, CDC42SE2, TMPO, LIMA1, AIRIM, MCF2L2, LAMTOR4, AC024267.6, TTLL6, MKNK2, AC079305.3, ARMC10, ZDHHC17, ENSG00000260498, PNPLA1, ST3GAL6, DCLRE1B, FCHSD2, FBXO38, ENSG00000280211, EEF1AKMT1, COQ7, MRPL16, SUGP2,
ENSG00000267278, TRGJP2, C19orf48P, KNSTRN, IL1B, ITPR3, ILRUN, CMTR1, SLC29A2, JDP2, ACD, ACLY, MDH1, BBC3, AC100861.2, CEP70, DLGAP1-AS6, ENSG00000256372, TBKBP1, RNF139-DT, RPL3, GLUL, INTS12, LYSMD1, NRDC,
WDPCP, BRCA2, MIR4437, ARMH4, CCDC90B, ENSG00000233018, PRR14, LAPTM4A, ICAM4, COA5, AP000962.1, SNORA50C, NTMT1, FAM219B, GOT1, LOC101927588, LBHD1, NQO2, FAM3A, G3BP1, TMEM114, SRRD, BLM, ALG10B, CLEC4C,
SUN2, MIR1302-3, DEDD2, CASP4, PJA2, CDCA8, FST, TNFRSF10B, UPP1, RBM19, CCT4, SNX21, ZNF180, KIF27, CXADR, PIK3CG, SPATA13-AS1, ARNT, C1orf174, TLR9, ENSG00000259003, PPP1R15B, KDM3A, ENSG00000267334, NFIA-AS1,
ETAA1, MBD4, ALDOA, RAN, RAB5IF, SIPA1, UFM1, POLR2L, SUFU, TMED5, LPP, TEX2, ARHGEF17, TFE3, NUDT18, E4F1, ENSG00000235513, ELP3, ALG3, LOC105371296, GPR146, NICN1, SFXN4, ETF1, BLTP2,
RHEX, FNTB, AKAP11, SEL1L3, SMG8, IRAG1-AS1, PSMB3, TLR5, ANKRD42-DT, DAZAP1, GTF2IRD1P1, MRPS31P5, UBC, DHRS12, POLR1G, IVNS1ABP, ENSG00000279283, B4GALT3, AC100778.3, TMBIM1, TUBGCP3, RNF40, ABCG1, ENSG00000233672, DDIT3,
MLST8, SEH1L, NSUN5, CBLL1, MYO5A, TENT5A, NFKBIA, JAG1, MGRN1, PPP1CC, SLC26A9, ENSG00000251131, RAD52, AC105137.2, TAF9, ENSG00000276470, CCDC159, PPP2CB, ENSG00000253390, COL9A3, SCAMP2, AP001267.1, CAMKMT, PLAAT5, NUSAP1,
ENSG00000255790, ZBED6, ATF3, PLCB2, SLC33A1, ANKS6, CFAP418, LPCAT4, LRG1, SIK3, ZNF106, GMDS, NFIL3, SACM1L, NBR2, TRMT1, USP37, CSTA, SPART, SLC44A1, NFIA, TMEM102, FXYD1, BAZ2B, CFAP119,
CACNA1I, ENSG00000259215, UQCC3, TMEM91, AD000671.3, AC005785.1, AC007250.1, DISP3, ENSG00000256950, KLHL7, SMARCD3, ENSG00000258026, TPRKB, H2BC5, MIER1, AL137060.3, PATL1, SPATC1L, GOSR1, MIR199B, DEGS1, GCNT2P1, RPL37P9, FGR, BRD2,
KLHL12, AATBC, AC073342.2, LOC124903031, SREBF1, RBBP8, UQCC6, EGOT, SF3A3, PCF11, ZNF516-AS1, NAB1, AP4E1, RAB7B, TRAF7, BMF, ATP6V1E2, HDAC11-AS1, ATP2C1, COMMD4, ENSG00000224467, LINC02569, HSPA8, DPY19L4, CD274,
FAM107B, ENSG00000120709, LNCATV, AL662844.4, NCKAP1L, RAD9B, ADD3, NEDD4, C22orf42, ENSG00000266356, DDX42, RBPMS, SUZ12, HMGB3P22, SMAD7, EDEM1, ECH1, KMT2D, DPH3, TMBIM6, IRAK3, CBX6, NXF1, TCN1, ENSG00000229092,
SLC26A6, REEP3, C4BPA, ME2, ACADM, ZBED11, DRAP1, MRPS30-DT, PHF19, SGO2, DDIT4, RBM39, AC109462.1, FEM1A, CYTIP, ENSG00000280607, YWHAB, SLC9D1, TMEM268, AHCYL1, MIR762HG, OXER1, CLGN, AL359710.1, PTPN22,
ZNFX1, LINC01366, MIR4443, MIR4521, MDP1, CBX3P2, RNF149, AC026202.3, SCN4B, ENSG00000100101, ENSG00000273763, RHCE, PAM16, UBE2F-SCLY, RNU5A-8P, FBXL5, ELMO1, PKN1, ALDH3B1, ARMH3, NGLY1, TRIAP1, UHRF2, THAP1, SH2D3C,
AL138831.2, SIX5, TNFSF13B, CENPP, AASDHPPT, THADA, AP000936.1, ARHGAP30, MROH8, EMC1-AS1, P4HA2, NLRC5, UHRF1, OR10AA1P, RNU6ATAC32P, ANXA6, IFITM2, ENSG00000272693, RAB11A, NORAD, MIR548AL, TRIP11, RABEPK, KMT2E, NSUN2,
ENSG00000258941, ENSG00000276179, HNRNPC, FIS1, ENSG00000232342, CXCR5, FMO4, KANSL1, RIPOR2, UBE2J1, ENSG00000215440, DNAJB2, PNPLA8, ENSG00000275381, FOSL2-AS1, CCDC66, CDC37, ZBTB45, DIPK2A, ANLN, RAB2A, SLC36A4, PLAUR, ATF7IP, DHRS7,
BRCA1, STRN4, RETREG1, APOLD1, LSM12, GPANK1, TTC22, RPRD1A, LOC105374171, TMEM205, NCAPG2, GNB5, RPSAP31, MORC3, ENSG00000228917, ARMC6, ZNF821, CECR2, SLC35A3, ANXA2R, TMEM219, DST, C1RL, AC006504.7, NMI,
IL18R1, LOC102723701, VAMP5, FAM187A, ZMAT2, CCNG2, ENSG00000150526, COQ9, RMDN2, KAT6B, AC108134.2, CSMD3, VWA8-AS1, CDYL, C11orf71, SIRT2, WDR70, AC119396.1, COQ10B, ENSG00000258892, DMWD, ANKZF1, SPOCK2, AC007950.2, LMBR1,
RNU6-118P, AC138123.1, PPARG, AOAH, LIG4, LOC102546299, DNAJC19, H2AZ2, ENSG00000280134, PRDM10, ENSG00000261416, ENSG00000277108, CNOT12, DCAF17, PGM2L1, SAT1, VLDLR-AS1, CLK4, DUX4, CDK11B, GTF2B, PARN, FAM53B, SH2D6, LINC01353,
PLIN5, TM9SF3, DLX1, ENSG00000254692, MIR548X2, ZFR, SCLT1, AC243960.3, CDK4, EPAS1, ZNF526, MIR4696, ZNF276, LINC02026, SYNCRIP, PIGN, SMAP2, C20orf203, ENSG00000281655, AC021594.2, DYNC1LI2-DT, PUSL1, CRLF2, S100A12, ENSG00000248538,
AC025162.2, CAST, SREK1, SH2D3A, RBM45, ATP5F1D, RPL26, OCEL1, RPL10A, SLC16A1, NFKBID, ZNF644, ENSG00000280852, MRPS21, EMC1, RAB31, RAB33B-AS1, SH3BP5L, PARL, PHF3, GAPDH, ENSG00000272502, G6PD, RNU4-60P, IFI30,
PEX26, ENSG00000282682, GPATCH4, VPS4B, GCSAM, SH3GL1, FNIP2, ZC3HAV1, C10orf88, POLG2, AC123595.2, PDE7A, BRINP3, U47924.2, HAUS1, GTPBP2, CAPN3, TRMT112, CKMT2-AS1, GTF3A, PRKACA, PSMB5, AC010319.5, AC005256.1, MCC,
MS4A6A, PDHA1P1, PRMT5-DT, THAP9-AS1, NELFE, COX20, MIA2, ABHD11, EID1, AL513314.1, PPIF, LINC00471, C2CD5, CHCHD10, SP2, C4orf46, PCNX4-DT, TFCP2, LRIF1, HIPK1, ARAP2, PIP4K2B, ENSG00000223503, ZNF74, ABCC1,
FAM20B, ENSG00000226419, DXO, GYS1, PPP4C, TMEM143, PIEZO2, ARPP19, MAPKAPK5-AS1, BLOC1S3, SOX2-OT, CRBN, TBC1D13, PLK3, ARHGAP26, COQ5, METTL22, SFR1, POLD1, ABCF2, ALG9, SEMA4D, AC024257.1, CHSY1, ENSG00000235988,
CCDC88B, CDCP2, GNL3L, MTTP, PLEKHH3, CALM1, ENSG00000260669, LAMTOR1, ENSG00000273004, RPGRIP1, NDUFAF3, RABGAP1L, GFM1, RGS18, SFTA2, RPS2P8, FCAR, ENSG00000280440, AC092068.1, ATP2B4, ENSG00000227028, EFTUD2, DLEU2, C12orf76, SNRNP70,
CFAP20, HLA-DMB, CLCN4, PAQR4, HMOX1, UBLCP1, PSTK, IL2RG, AFG2B, UBALD1, SNRPN, AL121890.3, CDIPT, ZNF641, GPATCH11, MATCAP1, NEAT1, SP140L, UNC45A, ABHD4, RSRC2, ENSG00000260156, CAPS2, ENTPD4, DRC12,
WBP4, PRAF2, AKAP13, OBI1, TSEN15, LINC03140, RACK1, RASL11A, LOC100129844, SPNS3, SKA1, ARHGAP25, MIS18BP1, ZNF710, ZBTB35, CTSB, METTL8, RPAP1, LOC100288637, RASGRP3, STAR, NPSR1-AS1, CASP9, PPIB, PLEKHB2,
MCTP1, BIN3, SURF2, CTDSPL2, ENSG00000258011, RUVBL2, GMPR2, PLA2G2C, SEC31A, ENSG00000261423, DAG1, KIAA0319L, AP001469.3, ENSG00000182621, CPSF4L, ENSG00000267239, ANXA2R-AS1, SLC45A4, GRK2, NRDE2, ZNF24, CHCHD5, AC114488.3, QKI, NTRK1,
ENSG00000232546, EXOC5, DNAJC3, SMC3, NDE1, SALL4, RPL34, OCIAD1, NARS1, C5AR1, LRRC8C, ATP6V1G2-DDX39B, MORN4, TMIGD3, RNU6-917P, SNORD1B, RNVU1-14, AC007100.1, ZFHX4-AS1, GSDMC, FADD, ENSG00000260475, ENSG00000234350, CLCN3, SPOP,
KLHL5, ACOX3, EEF2, MRPS7, SLC35B1, INPP5B, AOPEP, LINC00229, FOXP1, INPP1, AC009630.2, CDK13, AC012065.1, SUMF2, AC087623.1, LILRA2, KRT23, AC009133.2, CDC7, HLX, LINC00662, SNORD45C, CLVS1, DBP, FO704657.1,
PHYKPL, MKRN3, WASHC5, TRIP10, REN, LINC00620, RPS3A, HOXD11, DOCK8, XRCC5, PRKD2, KATNIP, RSRC1, TOP1, SNORD60, PHPT1, ARHGAP22, CDK9, ENSG00000225513, MRPL35, AIG1, HSP90AA1, IMMT, LITAF, RN7SL464P,
ENSG00000223401, ENSG00000136315, TFB1M, AC084036.1, PRRC2C, RNU4-14P, ARMC8, ENSG00000225969, SIRPG-AS1, NDRG1, AC123768.2, SH3RF2, ENSG00000260927, METTL14-DT, NDEL1, KIAA1958, IKBKG, THTPA, AC022509.4, ZNF571, DRAM1, IQSEC1, RPL10AP4, NPPA-AS1, MMP14,
LINC01409, ATPSCKMT, C11orf68, AC003991.1, CCNA2, LAIR1, CPSF6, ZNF25-DT, CPS1-IT1, ENSG00000260572, PLEKHM1, ENSG00000226773, RHOQ, RNA5SP280, SEPTIN7-DT, PLK1, HNRNPH3, TTYH3, INKA2, STK10, ADHFE1, ZGRF1, HEXIM1, RNF145, ENSG00000280187,
TIA1, COASY, LINC02352, TRAPPC8, SLC4A1AP, PHKB, ENSG00000274430, ENSG00000217404, EPG5, OPA1, RPS27AP6, FXYD2, SCO2, ABHD13, H2AC11, HAX1, ENSG00000170919, PKM, MRPS15, CTIF, MRPS12, ENSG00000260803, RPS11P4, LTAP1, RIMKLB,
VHL, ENSG00000176222, APOBR, AGBL5, ENSG00000231154, FGD4, NIN, AC112236.2, MMADHC, ENPP3, PPP6R1, GBA1LP, SLC25A28, MORF4L2, KDM5C, ARAP3, CLPB, MYL6B-AS1, BTNL8, ELL3, SNORA80B, LOC100419293, L3MBTL1, STAT4-AS1, MKLN1,
LONRF3, HDAC11, AP000781.1, ENSG00000281010, SGMS1, ARPC5L, SOCS2, TECR, EAF2, RBCK1, ENSG00000223734, CSF3R, MRPL54, RASSF8, ENSG00000226040, IPO4, ZMIZ1, ENSG00000203497, IST1, MIR223HG, EXOSC3, GNRHR2, ZBTB1, ZNF217, SMAD2,
TXNDC11, ADAMTS5, MRPS16, LOC124900428, LOC124900275, RAB3D, ABHD16A, AHNAK, SNORD12B, LOC105375878, MED30, A1BG, ASNSD1, ATP8B3, STAT1, RPS19, PDE4DIPP6, STAT6, AC005632.3, HK3, MIR1538, NR4A3, OGG1, SP140, FBXO24,
IFT81, RNU6-1110P, SIAH1, FAM234A, ENSG00000259709, LRRC58, CENPT, RANBP2, RNU4-1, IDS, TOM1L2, CUL2, ENSG00000225914, SENP7, SNX12, SMC6, LINC00877, ARL4A, ENTPD1-AS1, MBNL1, RASAL3, GPN3, NAGPA, AGBL5-AS1, TCF4,
SPPL2A, LAMP1, CYGB, LRCH4, SARS2, MAP1LC3B, ABT1, PLRG1, ENSG00000257808, ZSCAN18, PPAN, PEF1, AC099524.1, ABHD10, SEC23A, EEF1A1P23, NFE2L2, ERC1, ORC5, ZNF280B, ENSG00000252550, KBTBD3, MMS19, ENSG00000226659, DDX19B,
ENSG00000253047, ARF6, MIB1, LINC01485, PRPF38A, ZCCHC8, FBXO48, CDT1, JUND, ENSG00000260430, DARS1-AS1, IMPDH2, CIAO3, NFKBIL1, LINC01169, DHRS9, LERFS, ENSG00000105793, TTLL4, CD300E, PLEKHG2, SEZ6, PDLIM7, LINC00467, ENSG00000266978,
TMX4, CLC, OTUD7A, ENSG00000271980, KCNE1, TEFM, GON4L, ENSG00000263809, TMEM242, SUDS3, PRDX6, CCNI, ENSG00000248996, ENSG00000256966, HAS2-AS1, USP40, POLG-DT, PABPC1, NINJ2, LIN54, CDK5RAP2, PPIA, SNORD3J, NR4A2, PDSS1,
ALG10, RANBP6, MRTO4, ZNF778, LRRC1, ENSG00000258404, ZFP36L2, NME6, RPL24
